Organism: Homo sapiens
Source: Harmonizome dataset HPO Gene-Disease Associations
Set type: phenotype
Association: gene-phenotype associations by mapping disease genes to disease phenotypes
Measurement: association by data aggregation

Genes (18):
ABHD5 ALOX12B GBA1 GTF2H5 NIPAL4 KRT2 SPINK5 POMP STS TGM1 ALOXE3 EBP CYP4F22 ERCC2 ERCC3 NSDHL ST14 ABCA12

Set: congenital ichthyosiform erythroderma
OMIM mapping confirmed by DO. [SN]. (Human Disease Ontology, DOID_1699)
Link: http://compbio.charite.de/hpoweb/showterm?id=HP:0007431
